Immature B cell, Peripheral blood
Homo sapiens, CellMarker 2.0

Cell Ontology: CL:0000816
Papers: B cell profiling in malaria reveals expansion and remodelling of CD11c+ B cell subsets. JCI insight 2019 (PMID 30939125) | The effect of low-dose IL-2 and Treg adoptive cell therapy in patients with type 1 diabetes. JCI insight 2021 (PMID 34324441)
Tissue: Peripheral blood
Condition: normal

Marker genes (7):
- CD74 (CD74 molecule): experiment (PMID 34324441)
- HLA-DRA (major histocompatibility complex, class II, DR alpha): experiment (PMID 34324441)
- CD79A (CD79a molecule): experiment (PMID 34324441)
- HLA-DPB1 (major histocompatibility complex, class II, DP beta 1): experiment (PMID 34324441)
- MME (membrane metalloendopeptidase): reported as CD10; experiment (PMID 30939125)
- HLA-DRB1 (major histocompatibility complex, class II, DR beta 1): experiment (PMID 34324441)
- CD83 (CD83 molecule): experiment (PMID 34324441)
